lipid catabolic process (GO:0016042)
Drosophila melanogaster, FlyEnrichr library GO Biological Process 2018

Set type: genes annotated to a Gene Ontology biological process

Genes (27):
- AkhR (Adipokinetic hormone receptor)
- bmm (brummer)
- CG10116 (uncharacterized protein)
- CG10357 (uncharacterized protein)
- CG13282 (uncharacterized protein)
- CG17191 (uncharacterized protein)
- CG17192 (uncharacterized protein)
- CG1986 (uncharacterized protein)
- CG34447 (uncharacterized protein)
- CG4267 (uncharacterized protein)
- CG4582 (uncharacterized protein)
- CG5162 (uncharacterized protein)
- CG5665 (uncharacterized protein)
- CG5966 (uncharacterized protein)
- CG6271 (uncharacterized protein)
- CG6277 (uncharacterized protein)
- CG6283 (uncharacterized protein)
- CG6295 (uncharacterized protein)
- CG6296 (uncharacterized protein)
- CG6472 (uncharacterized protein)
- CG6675 (uncharacterized protein)
- CG6847 (uncharacterized protein)
- CG7367 (uncharacterized protein)
- fh (frataxin)
- GLaz (Glial Lazarillo)
- Hnf4 (Hepatocyte nuclear factor 4)
- Mitf (mitf)
